U4 snRNP
Drosophila melanogaster, Gene Ontology annotations

A ribonucleoprotein complex that contains small nuclear RNA U4, a heptameric ring of Sm proteins, as well as several proteins that are unique to the U4 snRNP, most of which remain associated with the U4 snRNA both while the U4 snRNP is free or assembled into the U4/U6 snRNP or into a series of spliceosomal complexes.

Identifier: GO:0005687
Synonyms: snRNP U4
Parent terms: is a spliceosomal snRNP complex
Aspect: cellular component
Evidence codes: IBA biological aspect of ancestor; IEA electronic annotation; ISS sequence or structural similarity

Genes annotated directly (3):
- snRNA:U4:39B (small nuclear RNA U4 at 39B): part of, IEA; ISS PMID:10908584
- snRNA:U4:25F (small nuclear RNA U4 at 25F): part of, IEA; ISS PMID:10908584
- snRNA:U4:38AB (small nuclear RNA U4 at 38AB): part of, IEA; ISS PMID:10908584

Genes annotated directly: part of, IBA (6):
SmB, SNRPG, SmE, SmD3, SmD1, Prp31
